competitive fitness: decreased (part 9 of 27)
Saccharomyces cerevisiae S288C, Saccharomyces Genome Database phenotype annotations

The ability of a mutant strain to grow or survive under conditions of direct competition with wild type or other mutants.

Child terms with annotated genes: competitive fitness: decreased (ethanol) (1102); competitive fitness: decreased (nystatin) (126); competitive fitness: decreased (sodium chloride) (94); competitive fitness: decreased (galactose) (20); competitive fitness: decreased (glucitol) (15)

Genes whose perturbation gives this phenotype, continued:
- HXT17: null, competitive growth, minimal medium, Relative fitness score: 0.985 PMID:18622397
- HXT2: null, competitive growth, minimal medium, Relative fitness score: 0.999 PMID:18622397
- HXT3 (hexose transporter HXT3): null, competitive growth, minimal medium, Relative fitness score: 0.971 PMID:18622397
- HXT8 (hexose transporter HXT8): null, competitive growth, minimal medium, Relative fitness score: 0.994 PMID:18622397
- HYM1: reduction of function, competitive growth, minimal medium, Relative fitness score: 0.998 PMID:18622397
- HYP2 (translation elongation factor eIF-5A): null, heterozygous diploid, competitive growth, YPD, Relative fitness score: 0.975 PMID:15716499
- HYR1: null, competitive growth, minimal medium, Relative fitness score: 0.986 PMID:18622397; null, homozygous diploid, competitive growth, synthetic complete medium (SC) PMID:23103169
- IAI11: null, competitive growth, minimal medium, Relative fitness score: 0.995 PMID:18622397; null, homozygous diploid, competitive growth, glycerol medium (YPG) PMID:23103169
- IAT4: null, competitive growth, minimal medium, Relative fitness score: 0.917 PMID:18622397; null, homozygous diploid, competitive growth, glycerol medium (YPG) PMID:23103169
- IBA57: null, homozygous diploid, competitive growth, YPD, Relative fitness score: 0.911 PMID:15716499; null, homozygous diploid, competitive growth, YPD (16 h) PMID:16738548
- ICE2: null, systematic mutation set, synthetic complete medium (SC) PMID:12140549; null, competitive growth, minimal medium, Relative fitness score: 0.917 PMID:18622397; null, homozygous diploid, competitive growth, glycerol medium (YPG) PMID:23103169; 3 more
- ICL2: null, competitive growth, minimal medium, Relative fitness score: 0.987 PMID:18622397; null, homozygous diploid, competitive growth, glycerol medium (YPG) PMID:23103169
- ICP55: null, homozygous diploid, competitive growth, YPD (16 h) PMID:16738548; null, competitive growth, minimal medium, Relative fitness score: 0.95 PMID:18622397; null, homozygous diploid, competitive growth, YPD PMID:23103169; 1 more
- ICS2: overexpression, competitive growth, decreased abundance within the barFLEX overexpression collection arrayed after 20 generations of poo PMID:23050238
- ICT1: null, competitive growth, minimal medium, Relative fitness score: 0.982 PMID:18622397; null, homozygous diploid, competitive growth, rich medium (YPD) w/6% ethanol (ETH) PMID:23103169
- ICY1: overexpression, competitive growth, decreased abundance within the barFLEX overexpression collection arrayed after 20 generations of poo PMID:23050238
- IDH1: null, competitive growth, minimal medium, Relative fitness score: 0.993 PMID:18622397; null, competitive growth PMID:21191185
- IDH2: null, systematic mutation set, synthetic medium (minimal +his/leu/ura medium) PMID:12140549; null, competitive growth PMID:21191185; null, homozygous diploid, competitive growth, YPD PMID:23103169; 4 more
- IDI1 (isopentenyl-diphosphate delta-isomerase IDI1): reduction of function, competitive growth, minimal medium, Relative fitness score: 0.988 PMID:18622397
- IDP1: null, homozygous diploid, competitive growth, YPD PMID:23103169; null, homozygous diploid, competitive growth, glycerol medium (YPG) PMID:23103169; null, homozygous diploid, competitive growth, rich medium (YPD) w/6% ethanol (ETH) PMID:23103169; 1 more
- IDP2: null, homozygous diploid, competitive growth, glycerol medium (YPG) PMID:23103169
- IDS2: null, homozygous diploid, competitive growth, synthetic oak exudate medium (OAK) PMID:23103169
- IES1: null, competitive growth, minimal medium, Relative fitness score: 0.995 PMID:18622397; null, homozygous diploid, competitive growth, YPD PMID:23103169; null, homozygous diploid, competitive growth, glycerol medium (YPG) PMID:23103169; 2 more
- IES2: null, homozygous diploid, competitive growth, YPD, Relative fitness score: 0.905 PMID:15716499; null, homozygous diploid, competitive growth, YPD (16 h) PMID:16738548; null, competitive growth, minimal medium, Relative fitness score: 0.828 PMID:18622397; 5 more
- IES3: null, homozygous diploid, competitive growth, YPD, Relative fitness score: 0.832 PMID:15716499; null, competitive growth, minimal medium, Relative fitness score: 0.756 PMID:18622397; null, homozygous diploid, competitive growth, YPD PMID:23103169; 4 more
- IES4: null, competitive growth, minimal medium, Relative fitness score: 0.977 PMID:18622397; null, homozygous diploid, competitive growth, glycerol medium (YPG) PMID:23103169; null, homozygous diploid, competitive growth, synthetic complete medium (SC) PMID:23103169
- IES5: null, competitive growth, minimal medium, Relative fitness score: 0.931 PMID:18622397; null, homozygous diploid, competitive growth, YPD PMID:23103169; null, homozygous diploid, competitive growth, glycerol medium (YPG) PMID:23103169; 3 more
- IES6: null, homozygous diploid, competitive growth, YPD, Relative fitness score: 0.819 PMID:15716499; null, homozygous diploid, competitive growth, YPD PMID:23103169; null, homozygous diploid, competitive growth, glycerol medium (YPG) PMID:23103169; 3 more
- IFA38 (ketoreductase): null, competitive growth, minimal medium, Relative fitness score: 0.999 PMID:18622397
- IFH1: reduction of function, competitive growth, minimal medium, Relative fitness score: 0.991 PMID:18622397; overexpression, competitive growth, decreased abundance within the barFLEX overexpression collection arrayed after 20 generations of poo PMID:23050238
- IFM1: null, homozygous diploid, competitive growth, YPD, Relative fitness score: 0.785 PMID:15716499; null, homozygous diploid, competitive growth, YPD PMID:23103169; null, homozygous diploid, competitive growth, glycerol medium (YPG) PMID:23103169; 3 more
- IGO1: null, homozygous diploid, competitive growth, synthetic oak exudate medium (OAK) PMID:23103169
- IGO2 (phosphatase regulator): null, competitive growth, minimal medium, Relative fitness score: 0.996 PMID:18622397
- IKI3: null, homozygous diploid, competitive growth, YPD, Relative fitness score: 0.852 PMID:15716499; null, homozygous diploid, competitive growth, YPD (16 h) PMID:16738548; null, competitive growth, minimal medium, Relative fitness score: 0.809 PMID:18622397; 6 more
- ILM1: null, homozygous diploid, competitive growth, YPD, Relative fitness score: 0.847 PMID:15716499; null, competitive growth, minimal medium, Relative fitness score: 0.792 PMID:18622397; null, homozygous diploid, competitive growth, YPD PMID:23103169; 4 more
- ILS1: overexpression, competitive growth, decreased abundance within the barFLEX overexpression collection arrayed after 20 generations of poo PMID:23050238
- ILV1: null, systematic mutation set, alkaline conditions (pH 8) PMID:12140549; null, systematic mutation set, synthetic complete medium (SC) PMID:12140549; null, systematic mutation set, synthetic medium (minimal +his/leu/ura medium) PMID:12140549
- ILV3: overexpression, competitive growth, decreased abundance within the barFLEX overexpression collection arrayed after 20 generations of poo PMID:23050238
- ILV5: reduction of function, competitive growth, minimal medium, Relative fitness score: 0.993 PMID:18622397
- IMA5: null, competitive growth, minimal medium, Relative fitness score: 0.99 PMID:18622397
- IMD3: null, competitive growth, minimal medium, Relative fitness score: 0.971 PMID:18622397
- IMD4: null, competitive growth, minimal medium, Relative fitness score: 0.993 PMID:18622397
- IME2: null, competitive growth, minimal medium, Relative fitness score: 0.987 PMID:18622397; overexpression, competitive growth, decreased abundance within the barFLEX overexpression collection arrayed after 20 generations of poo PMID:23050238
- IMG1: null, homozygous diploid, competitive growth, YPD, Relative fitness score: 0.792 PMID:15716499
- IMG2: null, homozygous diploid, competitive growth, YPD, Relative fitness score: 0.798 PMID:15716499; null, competitive growth, minimal medium, Relative fitness score: 0.673 PMID:18622397; null, homozygous diploid, competitive growth, YPD PMID:23103169; 4 more
- IMH1 (Imh1p): null, competitive growth, minimal medium, Relative fitness score: 0.983 PMID:18622397
- IML2: null, competitive growth, minimal medium, Relative fitness score: 0.99 PMID:18622397; overexpression, competitive growth, decreased abundance within the barFLEX overexpression collection arrayed after 20 generations of poo PMID:23050238; null, homozygous diploid, competitive growth, conditions that mimic Phase II of a batch fermentation (equi PMID:24040173
- IML3 (Iml3p): null, competitive growth, minimal medium, Relative fitness score: 0.995 PMID:18622397; null, homozygous diploid, competitive growth, YPD PMID:23103169; null, homozygous diploid, competitive growth, rich medium (YPD) w/6% ethanol (ETH) PMID:23103169; 1 more
- IMO32: null, competitive growth, minimal medium, Relative fitness score: 0.996 PMID:18622397
- IMP1: null, homozygous diploid, competitive growth, YPD PMID:23103169; null, homozygous diploid, competitive growth, glycerol medium (YPG) PMID:23103169; null, homozygous diploid, competitive growth, rich medium (YPD) w/6% ethanol (ETH) PMID:23103169; 2 more
- IMP2: null, homozygous diploid, competitive growth, YPD, Relative fitness score: 0.959 PMID:15716499; null, competitive growth, minimal medium, Relative fitness score: 0.911 PMID:18622397; null, homozygous diploid, competitive growth, YPD PMID:23103169; 3 more
- IMP21 (Imp21p): null, systematic mutation set, alkaline conditions (pH 8) PMID:12140549; null, competitive growth, minimal medium, Relative fitness score: 0.897 PMID:18622397; null, homozygous diploid, competitive growth, glycerol medium (YPG) PMID:23103169
- IMP3: null, heterozygous diploid, competitive growth, YPD, Relative fitness score: 0.96 PMID:15716499
- IMP4: null, heterozygous diploid, competitive growth, YPD, Relative fitness score: 0.966 PMID:15716499; reduction of function, competitive growth, minimal medium, Relative fitness score: 0.929 PMID:18622397
- INA22: null, homozygous diploid, competitive growth, YPD (16 h) PMID:16738548; null, competitive growth, minimal medium, Relative fitness score: 0.993 PMID:18622397; null, homozygous diploid, competitive growth, glycerol medium (YPG) PMID:23103169
- INH1: null, competitive growth, minimal medium, Relative fitness score: 0.923 PMID:18622397
- INM1: overexpression, competitive growth, decreased abundance within the barFLEX overexpression collection arrayed after 20 generations of poo PMID:23050238
- INO1: null, competitive growth, minimal medium, Relative fitness score: 0.978 PMID:18622397; null, homozygous diploid, competitive growth, synthetic complete medium (SC) PMID:23103169
- INO2: null, systematic mutation set, synthetic medium (minimal +his/leu/ura medium) PMID:12140549; null, competitive growth, minimal medium, Relative fitness score: 0.541 PMID:18622397; null, homozygous diploid, competitive growth, rich medium (YPD) w/6% ethanol (ETH) PMID:23103169; 1 more
- INO4: null, systematic mutation set, synthetic complete medium (SC) PMID:12140549; null, systematic mutation set, synthetic medium (minimal +his/leu/ura medium) PMID:12140549; null, competitive growth, minimal medium, Relative fitness score: 0.435 PMID:18622397; 3 more
- INP1: null, competitive growth, minimal medium, Relative fitness score: 0.922 PMID:18622397
- INP2: null, competitive growth, minimal medium, Relative fitness score: 0.915 PMID:18622397
- INP51: null, competitive growth, minimal medium, Relative fitness score: 0.984 PMID:18622397; null, homozygous diploid, competitive growth, rich medium (YPD) w/6% ethanol (ETH) PMID:23103169
- INP52 (phosphatidylinositol-3-/phosphoinositide 5-phosphatase INP52): null, competitive growth, minimal medium, Relative fitness score: 0.889 PMID:18622397; null, homozygous diploid, competitive growth, synthetic oak exudate medium (OAK) PMID:23103169
- INP53: null, competitive growth, minimal medium, Relative fitness score: 0.957 PMID:18622397
- IOC2 (Ioc2p): null, competitive growth, minimal medium, Relative fitness score: 0.995 PMID:18622397; null, homozygous diploid, competitive growth, synthetic complete medium (SC) PMID:23103169; null, homozygous diploid, competitive growth, synthetic oak exudate medium (OAK) PMID:23103169
- IOC3: null, competitive growth, minimal medium, Relative fitness score: 0.983 PMID:18622397; null, homozygous diploid, competitive growth, rich medium (YPD) w/6% ethanol (ETH) PMID:23103169
- IOC4: null, homozygous diploid, competitive growth, synthetic complete medium (SC) PMID:23103169
- IPA1: reduction of function, competitive growth, minimal medium, Relative fitness score: 0.996 PMID:18622397
- IPI1: reduction of function, competitive growth, minimal medium, Relative fitness score: 0.997 PMID:18622397
- IPK1: null, competitive growth, minimal medium PMID:18622397; null, homozygous diploid, competitive growth, YPD PMID:23103169; null, homozygous diploid, competitive growth, rich medium (YPD) w/6% ethanol (ETH) PMID:23103169; 2 more
- IPL1 (aurora kinase): reduction of function, competitive growth, minimal medium, Relative fitness score: 0.993 PMID:18622397
- IPP1: reduction of function, competitive growth, minimal medium, Relative fitness score: 0.962 PMID:18622397
- IPT1: null, competitive growth, minimal medium, Relative fitness score: 0.982 PMID:18622397
- IQG1: reduction of function, competitive growth, minimal medium, Relative fitness score: 0.991 PMID:18622397
- IRA2 (Ras GTPase activating protein IRA2): null, systematic mutation set, synthetic medium (synthetic complete - lys medium) PMID:12140549; null, systematic mutation set, synthetic medium (synthetic complete - trp medium) PMID:12140549; null, homozygous diploid, competitive growth, YPD (16 h) PMID:16738548; 6 more
- IRC10: null, homozygous diploid, competitive growth, synthetic oak exudate medium (OAK) PMID:23103169
- IRC11 (Dubious open reading frame; unlikely to encode a functional protein, based on available experimental and comparative sequence data; partially overlaps the uncharacterized gene YOR012C; null mutant displays increased levels of spontaneous Rad52 foci): null, competitive growth, minimal medium, Relative fitness score: 0.999 PMID:18622397
- IRC13: null, homozygous diploid, competitive growth, YPD (16 h) PMID:16738548; null, competitive growth, minimal medium, Relative fitness score: 0.89 PMID:18622397; null, homozygous diploid, competitive growth, YPD PMID:23103169; 3 more
- IRC14: null, systematic mutation set, synthetic medium (minimal +his/leu/ura medium) PMID:12140549; null, homozygous diploid, competitive growth, YPD PMID:23103169; null, homozygous diploid, competitive growth, glycerol medium (YPG) PMID:23103169; 3 more
- IRC15: null, homozygous diploid, competitive growth, YPD, Relative fitness score: 0.931 PMID:15716499; null, homozygous diploid, competitive growth, YPD (16 h) PMID:16738548; null, competitive growth, minimal medium, Relative fitness score: 0.995 PMID:18622397; 5 more
- IRC16: null, homozygous diploid, competitive growth, glycerol medium (YPG) PMID:23103169
- IRC19 (Irc19p): null, homozygous diploid, competitive growth, YPD, Relative fitness score: 0.76 PMID:15716499; null, homozygous diploid, competitive growth, YPD (16 h) PMID:16738548; null, homozygous diploid, competitive growth, YPD PMID:23103169; 4 more
- IRC2: null, competitive growth, minimal medium, Relative fitness score: 0.999 PMID:18622397
- IRC21: null, systematic mutation set, alkaline conditions (pH 8) PMID:12140549; null, competitive growth, minimal medium, Relative fitness score: 0.994 PMID:18622397; null, homozygous diploid, competitive growth, glycerol medium (YPG) PMID:23103169; 1 more
- IRC23: null, competitive growth, minimal medium, Relative fitness score: 0.997 PMID:18622397
- IRC25: null, competitive growth, minimal medium, Relative fitness score: 0.955 PMID:18622397; null, homozygous diploid, competitive growth, YPD PMID:23103169; null, homozygous diploid, competitive growth, glycerol medium (YPG) PMID:23103169; 3 more
- IRC3: null, homozygous diploid, competitive growth, YPD, Relative fitness score: 0.807 PMID:15716499; null, competitive growth, minimal medium, Relative fitness score: 0.803 PMID:18622397; overexpression, competitive growth, decreased abundance within the barFLEX overexpression collection arrayed after 20 generations of poo PMID:23050238; 4 more
- IRC4: null, homozygous diploid, competitive growth, YPD (16 h) PMID:16738548; null, homozygous diploid, competitive growth, glycerol medium (YPG) PMID:23103169; null, homozygous diploid, competitive growth, rich medium (YPD) w/6% ethanol (ETH) PMID:23103169; 2 more
- IRC5: null, competitive growth, minimal medium, Relative fitness score: 0.995 PMID:18622397; null, homozygous diploid, competitive growth, YPD PMID:23103169; null, homozygous diploid, competitive growth, synthetic complete medium (SC) PMID:23103169; 2 more
- IRC6: null, homozygous diploid, competitive growth, glycerol medium (YPG) PMID:23103169
- IRC7: null, competitive growth, minimal medium, Relative fitness score: 0.997 PMID:18622397
- IRC8: null, competitive growth, minimal medium, Relative fitness score: 0.995 PMID:18622397
- IRE1: null, homozygous diploid, competitive growth, rich medium (YPD) w/6% ethanol (ETH) PMID:23103169; null, homozygous diploid, competitive growth, synthetic complete medium (SC) PMID:23103169
- IRR1: reduction of function, competitive growth, minimal medium, Relative fitness score: 0.987 PMID:18622397
- IRS4: null, systematic mutation set, alkaline conditions (pH 8) PMID:12140549; null, competitive growth, minimal medium, Relative fitness score: 0.844 PMID:18622397; null, homozygous diploid, competitive growth, synthetic complete medium (SC) PMID:23103169; 1 more
- ISA1: null, homozygous diploid, competitive growth, YPD, Relative fitness score: 0.852 PMID:15716499; null, homozygous diploid, competitive growth, YPD PMID:23103169; null, homozygous diploid, competitive growth, glycerol medium (YPG) PMID:23103169; 2 more
- ISA2: null, homozygous diploid, competitive growth, YPD, Relative fitness score: 0.865 PMID:15716499; null, homozygous diploid, competitive growth, YPD PMID:23103169; null, homozygous diploid, competitive growth, glycerol medium (YPG) PMID:23103169; 2 more
- ISC1: null, systematic mutation set, synthetic medium (synthetic complete - trp medium) PMID:12140549; null, homozygous diploid, competitive growth, YPD, Relative fitness score: 0.952 PMID:15716499; null, homozygous diploid, competitive growth, YPD (16 h) PMID:16738548; 6 more
- ISC10: null, competitive growth, minimal medium, Relative fitness score: 0.999 PMID:18622397
- ISF1: null, homozygous diploid, competitive growth, glycerol medium (YPG) PMID:23103169
- ISM1: null, homozygous diploid, competitive growth, YPD, Relative fitness score: 0.757 PMID:15716499; null, homozygous diploid, competitive growth, YPD PMID:23103169; null, homozygous diploid, competitive growth, glycerol medium (YPG) PMID:23103169; 3 more
- ISN1: null, competitive growth, minimal medium, Relative fitness score: 0.998 PMID:18622397
- ISR1: null, homozygous diploid, competitive growth, YPD, Relative fitness score: 0.871 PMID:15716499; null, homozygous diploid, competitive growth, YPD (16 h) PMID:16738548; null, competitive growth, minimal medium, Relative fitness score: 0.977 PMID:18622397; 3 more
- IST1: null, competitive growth, minimal medium, Relative fitness score: 0.991 PMID:18622397
- IST3: null, heterozygous diploid, competitive growth, YPD, Relative fitness score: 0.964 PMID:15716499; null, homozygous diploid, competitive growth, YPD, Relative fitness score: 0.831 PMID:15716499; null, homozygous diploid, competitive growth, YPD (16 h) PMID:16738548; 6 more
- ISU2: null, competitive growth, minimal medium, Relative fitness score: 0.999 PMID:18622397; null, homozygous diploid, competitive growth, synthetic oak exudate medium (OAK) PMID:23103169
- ISW1: null, competitive growth, minimal medium, Relative fitness score: 0.985 PMID:18622397; null, homozygous diploid, competitive growth, rich medium (YPD) w/6% ethanol (ETH) PMID:23103169; null, homozygous diploid, competitive growth, synthetic complete medium (SC) PMID:23103169
- ISW2: null, competitive growth, minimal medium, Relative fitness score: 0.982 PMID:18622397; null, homozygous diploid, competitive growth, glycerol medium (YPG) PMID:23103169; null, homozygous diploid, competitive growth, conditions that mimic Phase II of a batch fermentation (equi PMID:24040173
- ISY1: null, homozygous diploid, competitive growth, YPD, Relative fitness score: 0.974 PMID:15716499; null, competitive growth, minimal medium, Relative fitness score: 0.936 PMID:18622397; null, homozygous diploid, competitive growth, YPD PMID:23103169; 3 more
- ITC1: null, competitive growth, minimal medium, Relative fitness score: 0.955 PMID:18622397; null, homozygous diploid, competitive growth, glycerol medium (YPG) PMID:23103169
- ITR1: null, homozygous diploid, competitive growth, synthetic oak exudate medium (OAK) PMID:23103169
- ITT1: null, competitive growth, minimal medium, Relative fitness score: 0.993 PMID:18622397
- IVY1: null, competitive growth, minimal medium, Relative fitness score: 0.995 PMID:18622397; overexpression, competitive growth, decreased abundance within the barFLEX overexpression collection arrayed after 20 generations of poo PMID:23050238
- IWR1: null, homozygous diploid, competitive growth, YPD, Relative fitness score: 0.868 PMID:15716499; null, competitive growth, minimal medium, Relative fitness score: 0.712 PMID:18622397; null, homozygous diploid, competitive growth, YPD PMID:23103169; 4 more
- IXR1: null, systematic mutation set, alkaline conditions (pH 8) PMID:12140549; null, homozygous diploid, competitive growth, YPD, Relative fitness score: 0.961 PMID:15716499; null, competitive growth, minimal medium, Relative fitness score: 0.897 PMID:18622397; 5 more
- IZH1: null, competitive growth, minimal medium, Relative fitness score: 0.997 PMID:18622397; null, homozygous diploid, competitive growth, rich medium (YPD) w/6% ethanol (ETH) PMID:23103169; null, homozygous diploid, competitive growth, synthetic oak exudate medium (OAK) PMID:23103169
- IZH2: null, competitive growth, minimal medium, Relative fitness score: 0.988 PMID:18622397
- IZH3 (Izh3p): null, homozygous diploid, competitive growth, glycerol medium (YPG) PMID:23103169; null, homozygous diploid, competitive growth, rich medium (YPD) w/6% ethanol (ETH) PMID:23103169; null, homozygous diploid, competitive growth, synthetic complete medium (SC) PMID:23103169; 1 more
- JAC1: reduction of function, competitive growth, minimal medium, Relative fitness score: 0.602 PMID:18622397
- JEM1: null, systematic mutation set, alkaline conditions (pH 8) PMID:12140549; null, homozygous diploid, competitive growth, YPD PMID:23103169; null, homozygous diploid, competitive growth, synthetic oak exudate medium (OAK) PMID:23103169; 1 more
- JEN1: null, competitive growth, minimal medium, Relative fitness score: 0.974 PMID:18622397; null, homozygous diploid, competitive growth, glycerol medium (YPG) PMID:23103169
- JHD1: null, competitive growth, minimal medium, Relative fitness score: 0.997 PMID:18622397
- JHD2: null, systematic mutation set, alkaline conditions (pH 8) PMID:12140549
- JID1: null, competitive growth, minimal medium, Relative fitness score: 0.967 PMID:18622397; null, homozygous diploid, competitive growth, YPD PMID:23103169; null, homozygous diploid, competitive growth, glycerol medium (YPG) PMID:23103169; 3 more
- JIP3: null, systematic mutation set, alkaline conditions (pH 8) PMID:12140549; null, homozygous diploid, competitive growth, rich medium (YPD) w/6% ethanol (ETH) PMID:23103169; null, homozygous diploid, competitive growth, synthetic complete medium (SC) PMID:23103169; 1 more
- JIP4: null, competitive growth, minimal medium, Relative fitness score: 0.994 PMID:18622397; overexpression, competitive growth, decreased abundance within the barFLEX overexpression collection arrayed after 20 generations of poo PMID:23050238
- JIP5 (Jip5p): reduction of function, competitive growth, minimal medium, Relative fitness score: 0.996 PMID:18622397
- JJJ1: null, homozygous diploid, competitive growth, YPD, Relative fitness score: 0.799 PMID:15716499; null, homozygous diploid, competitive growth, YPD (16 h) PMID:16738548; null, competitive growth, minimal medium, Relative fitness score: 0.807 PMID:18622397; 5 more
- JJJ2: null, competitive growth, minimal medium, Relative fitness score: 0.947 PMID:18622397
- JJJ3: null, competitive growth, minimal medium, Relative fitness score: 0.96 PMID:18622397; null, homozygous diploid, competitive growth, rich medium (YPD) w/6% ethanol (ETH) PMID:23103169; null, homozygous diploid, competitive growth, synthetic complete medium (SC) PMID:23103169; 1 more
- JLP2: null, competitive growth, minimal medium, Relative fitness score: 0.993 PMID:18622397
- JNM1: null, competitive growth, minimal medium, Relative fitness score: 0.949 PMID:18622397; null, homozygous diploid, competitive growth, YPD PMID:23103169; null, homozygous diploid, competitive growth, glycerol medium (YPG) PMID:23103169; 3 more
- JSN1: null, competitive growth, minimal medium, Relative fitness score: 0.992 PMID:18622397
- KAP114 (karyopherin KAP114): null, competitive growth, minimal medium, Relative fitness score: 0.982 PMID:18622397
- KAP120: null, homozygous diploid, competitive growth, YPD, Relative fitness score: 0.82 PMID:15716499; null, competitive growth, minimal medium, Relative fitness score: 0.974 PMID:18622397; null, homozygous diploid, competitive growth, YPD PMID:23103169; 4 more
- KAP122: null, homozygous diploid, competitive growth, YPD (16 h) PMID:16738548; null, competitive growth, minimal medium, Relative fitness score: 0.879 PMID:18622397; overexpression, competitive growth, decreased abundance within the barFLEX overexpression collection arrayed after 20 generations of poo PMID:23050238; 5 more
- KAP123: null, homozygous diploid, competitive growth, YPD, Relative fitness score: 0.861 PMID:15716499; null, homozygous diploid, competitive growth, YPD (16 h) PMID:16738548; null, competitive growth, minimal medium, Relative fitness score: 0.889 PMID:18622397; 5 more
- KAR1: overexpression, competitive growth, decreased abundance within the barFLEX overexpression collection arrayed after 20 generations of poo PMID:23050238
- KAR3: null, competitive growth, minimal medium, Relative fitness score: 0.782 PMID:18622397
- KAR4: null, competitive growth, minimal medium, Relative fitness score: 0.999 PMID:18622397; null, homozygous diploid, competitive growth, synthetic oak exudate medium (OAK) PMID:23103169
- KAR9: null, systematic mutation set, alkaline conditions (pH 8) PMID:12140549; overexpression, competitive growth, decreased abundance within the barFLEX overexpression collection arrayed after 20 generations of poo PMID:23050238; null, homozygous diploid, competitive growth, YPD PMID:23103169; 3 more
- KCC4: null, competitive growth, minimal medium, Relative fitness score: 0.969 PMID:18622397
- KCH1: null, homozygous diploid, competitive growth, glycerol medium (YPG) PMID:23103169; null, homozygous diploid, competitive growth, rich medium (YPD) w/6% ethanol (ETH) PMID:23103169; null, homozygous diploid, competitive growth, synthetic oak exudate medium (OAK) PMID:23103169
- KCS1 (inositol polyphosphate kinase KCS1): null, homozygous diploid, competitive growth, YPD, Relative fitness score: 0.884 PMID:15716499; null, homozygous diploid, competitive growth, YPD PMID:23103169; null, homozygous diploid, competitive growth, glycerol medium (YPG) PMID:23103169; 3 more
- KEI1: null, heterozygous diploid, competitive growth, YPD, Relative fitness score: 0.963 PMID:15716499
- KEL1: null, competitive growth, minimal medium, Relative fitness score: 0.974 PMID:18622397; null, homozygous diploid, competitive growth, rich medium (YPD) w/6% ethanol (ETH) PMID:23103169
- KEL2: null, competitive growth, minimal medium, Relative fitness score: 0.986 PMID:18622397
- KEL3: overexpression, competitive growth, decreased abundance within the barFLEX overexpression collection arrayed after 20 generations of poo PMID:23050238
- KES1: null, competitive growth, minimal medium, Relative fitness score: 0.994 PMID:18622397; overexpression, competitive growth, decreased abundance within the barFLEX overexpression collection arrayed after 20 generations of poo PMID:23050238; null, homozygous diploid, competitive growth, glycerol medium (YPG) PMID:23103169; 3 more
- KEX1: null, homozygous diploid, competitive growth, glycerol medium (YPG) PMID:23103169; null, homozygous diploid, competitive growth, synthetic complete medium (SC) PMID:23103169
- KEX2: null, competitive growth, minimal medium, Relative fitness score: 0.983 PMID:18622397
- KGD1: null, homozygous diploid, competitive growth, YPD, Relative fitness score: 0.959 PMID:15716499; null, competitive growth, minimal medium, Relative fitness score: 0.822 PMID:18622397; null, homozygous diploid, competitive growth, glycerol medium (YPG) PMID:23103169; 2 more
- KGD2: null, competitive growth, minimal medium, Relative fitness score: 0.99 PMID:18622397; null, homozygous diploid, competitive growth, glycerol medium (YPG) PMID:23103169; null, homozygous diploid, competitive growth, synthetic complete medium (SC) PMID:23103169; 1 more
- KGD4: null, competitive growth, minimal medium, Relative fitness score: 0.999 PMID:18622397
- KHA1: null, competitive growth, minimal medium, Relative fitness score: 0.977 PMID:18622397; null, homozygous diploid, competitive growth, glycerol medium (YPG) PMID:23103169; null, homozygous diploid, competitive growth, rich medium (YPD) w/6% ethanol (ETH) PMID:23103169; 1 more
- KIN1: null, systematic mutation set, synthetic complete medium (SC) PMID:12140549; null, homozygous diploid, competitive growth, synthetic complete medium (SC) PMID:23103169
- KIN2: null, homozygous diploid, competitive growth, synthetic complete medium (SC) PMID:23103169
- KIN28: reduction of function, competitive growth, minimal medium, Relative fitness score: 0.999 PMID:18622397
- KIN3: null, homozygous diploid, competitive growth, YPD, Relative fitness score: 0.964 PMID:15716499; null, competitive growth, minimal medium, Relative fitness score: 0.927 PMID:18622397; overexpression, competitive growth, decreased abundance within the barFLEX overexpression collection arrayed after 20 generations of poo PMID:23050238; 2 more
